Relations of Homo sapiens PIGO in curated interaction databases, through Pathway Commons

PIGO interacts with ADGRE5 (BioGRID) [PMID 33961781]; ADGRG5 (IntAct/BioGRID) [PMID 28514442]; APLNR (BioGRID) [PMID 33961781]; APP (BioGRID) [PMID 21832049]; ART3 (BioGRID) [PMID 26186194]; ATP1B3 (IntAct/BioGRID) [PMID 26186194, 28514442, 33961781]; ATP2A3 (IntAct/BioGRID) [PMID 28514442, 33961781]; ATP2B2 (IntAct/BioGRID) [PMID 28514442, 33961781]; C5AR1 (BioGRID) [PMID 33961781]; CHRNA4 (BioGRID) [PMID 33961781]; CLEC12B (BioGRID) [PMID 33961781]; CMTM5 (BioGRID) [PMID 33961781]; CNGA4 (BioGRID) [PMID 33961781]; CNPY3 (BioGRID) [PMID 36966971]; DPM2 (BioGRID) [PMID 33961781]; FPR2 (BioGRID) [PMID 33961781]; GABRE (BioGRID) [PMID 26186194]; GPR182 (BioGRID) [PMID 33961781]; HLA-G (BioGRID) [PMID 33961781]; HPCAL1 (BioGRID) [PMID 33961781]; HRAS (BioGRID) [PMID 33961781]; HTR3A (IntAct/BioGRID) [PMID 28514442, 33961781]; HTR3C (IntAct/BioGRID) [PMID 26186194, 28514442, 33961781]; KCNA2 (BioGRID) [PMID 33961781]; KCNK16 (BioGRID) [PMID 26186194].
PIGO interacts with KLRC3 (BioGRID) [PMID 33961781]; LPAR1 (IntAct/BioGRID) [PMID 26186194, 28514442]; LRRC59 (BioGRID) [PMID 34079125]; MCOLN3 (BioGRID) [PMID 26186194]; MS4A15 (BioGRID) [PMID 33961781]; NKAIN1 (BioGRID) [PMID 33961781]; OR4N2 (BioGRID) [PMID 33961781]; PCNX3 (BioGRID) [PMID 33961781]; PIGF (HPRD) [PMID 10781593]; POPDC2 (BioGRID) [PMID 26186194]; POTEI (IntAct/BioGRID) [PMID 28514442]; PSCA (BioGRID) [PMID 33961781]; PTCHD3 (BioGRID) [PMID 33961781]; PTH1R (IntAct/BioGRID) [PMID 26186194, 28514442]; RAP1A (BioGRID) [PMID 33961781]; RPN1 (BioGRID) [PMID 34079125]; SAR1B (BioGRID) [PMID 33961781]; SCN4A (BioGRID) [PMID 33961781]; SEC61B (BioGRID) [PMID 34079125]; SELENOH (BioGRID) [PMID 33961781]; SIDT2 (BioGRID) [PMID 33961781]; SLC16A11 (IntAct) [PMID 28666119]; SLC22A4 (BioGRID) [PMID 33961781]; SLC30A2 (BioGRID) [PMID 33961781]; SLC39A4 (BioGRID) [PMID 33961781].
PIGO interacts with SPPL2B (BioGRID) [PMID 33961781]; SYNE3 (BioGRID) [PMID 34079125]; SYNGR1 (BioGRID) [PMID 33961781]; TGOLN2 (BioGRID) [PMID 35696571]; TMEM106A (BioGRID) [PMID 33961781]; TMEM106B (BioGRID) [PMID 33545068]; TRIM67 (BioGRID) [PMID 36215168]; TTYH1 (BioGRID) [PMID 33961781]; UPK1A (IntAct/BioGRID) [PMID 28514442]; VAMP3 (BioGRID) [PMID 33961781]; VIPR1 (BioGRID) [PMID 33961781]; VIPR2 (BioGRID) [PMID 33961781]; ZDHHC12 (BioGRID) [PMID 33961781].
PIGO is in a complex with PIGF (IntAct) [PMID 14681455, 29484956, 32156170].